Organism: Caenorhabditis elegans
Source: Gene Ontology annotations
Aspect: cellular component
Evidence codes: IBA biological aspect of ancestor

Genes annotated directly (1):
- pro-2 (Nucleolar complex protein 2 homolog): part of, IBA

GO term: Noc2p-Noc3p complex
A heterodimer associated with 66S preribosomes; predominantly nucleoplasmic, but also locates to the nucleolus; involved in ribosomal large subunit biogenesis.
Identifier: GO:0030691
Parent terms: is a Noc complex; part of preribosome, large subunit precursor
